Organism: Homo sapiens
Source: Alliance of Genome Resources disease annotations
Evidence codes: IAGP association of genotype and phenotype; IEA electronic annotation

Associated genes (1):
- AGPS (alkylglycerone phosphate synthase): implicated, IAGP | implicated via orthology, IEA based on Agps (Mmu)

Disease: rhizomelic chondrodysplasia punctata type 3
A rhizomelic chondrodysplasia punctata that has material basis in autosomal recessive inheritance of homozygous or compound heterozygous mutation in the AGPS gene on chromosome 2q31.2.
Identifier: DOID:0110853
Synonyms: AGPS deficiency; AGPS-RELATED CONDITION; alkyldihydroxyacetonephosphate synthase deficiency; alkylglycerone-phosphate synthase deficiency; RCDP3
Parent terms: is a rhizomelic chondrodysplasia punctata
